Organism: Homo sapiens
Source: Blood transcription modules (Li and others, 2014)

Genes (335):
KIF18B, ATAD2, CENPS, ORC1, KIF14, BRIP1, SPI1, CENPW, SKA1, PLXNB2, CYP1B1, E2F2, TYMS, GINS2, STAB1, SKA3, FPR1, SYK, ALOX5, CD36, ZNF367, OIP5, EXO1, PAICS, HCK,
PLK4, CENPE, GINS1, CENPK, LST1, FCGR1BP, ZWINT, RNF130, SLC11A1, LRR1, MPEG1, PILRA, WDFY3, ITGAX, POC1A, FCN1, CDC25C, SACK1D, CCNB1, CDKN3, STIL, CLEC7A, TICRR, SIRPA, LILRB2,
RMI1, VCAN, CENPU, TNS3, MTFR2, TYROBP, NCF1, CCNB2, FANCD2, ZWILCH, PRIM1, DONSON, MKI67, SCPEP1, ASGR2, BUB1, CENPN, CDCA8, RTN1, TYMP, DHFR, AURKB, MSRB1, NPL, PBK,
NOD2, TNFSF12-TNFSF13, CSF1R, PLAUR, ASF1B, AURKA, PCLAF, GINS4, GRN, FBXO5, SECTM1, UBE2C, KIF15, NUSAP1, NSD2, TMEM106C, NCF1C, PCNA, WDR76, POLE2, ASGR1, TIMELESS, CHST15, CCNA2, NCAPG,
NCAPH, KIF20A, SORT1, SLC7A7, NCF2, LGALS2, SIRPB2, LILRB1, CPVL, SHCBP1, TIMP2, ADGRE2, GLT1D1, KIF23, DAPK1, KIF11, S100A9, CEP55, NDC80, LMO2, CD93, CCDC34, HMOX1, CPPED1, LMNB2,
IFI30, CD302, KLF4, FGL2, PRKCD, SIGLEC7, DDIAS, LRRC25, CKAP2L, CIP2A, RAB31, SHTN1, CDC20, SPC24, CD163, PADI4, NLRP12, CLEC4E, SGO2, HNMT, SLC31A2, CSTA, KIF20B, HMMR, HJURP,
SLC15A3, RRM2, ESPL1, RUMY1, CSF3R, MNDA, CHAC2, TTK, KIFC1, TCF19, FOXM1, TK1, ANLN, FCER1G, TACC3, PLK1, MCM4, BUB1B, WDHD1, RAD51AP1, TNFSF13, MAFB, TGFBI, DTL, DIAPH3,
SMC2, RRM1, KNL1, MCM6, UBE2T, LILRA6, CDC25A, IL13RA1, CD86, APOBEC3A, MTMR11, CDCA5, E2F8, RFC3, POLQ, RFC5, GCA, PRC1, CENPH, PTTG3P, TRIP13, CKS2, POLA1, MELK, MCM2,
DNA2, ECT2, RMI2, MCM5, DMXL2, SPDL1, CD1D, TPX2, TLR8, FANCI, CD300LF, CST3, TLR2, MND1, S100A12, CYBB, PARPBP, EPB41L3, DLGAP5, SERPINA1, KIF18A, RAD51, CDC6, SPAG5, CENPA,
CTSH, CD33, IGSF6, CKS1B, CDC45, NUF2, SEMA4A, MS4A6A, NCAPG2, PLBD1, ERCC6L, DEPDC1B, CENPI, CCNF, FCGR2A, CFD, NEK2, DSCC1, IRAK3, CD14, GPSM2, MCM10, TFEC, C5AR1, CLEC4A,
RFC4, BRCA1, POLA2, RNASEH2A, EZH2, AOAH, HSPA6, KIF2C, HELLS, CDT1, TROAP, RXRA, BIRC5, MYBL2, CEACAM8, LOC100288693, UBE2S, STMN1, AIF1, LILRA2, CDK1, CCR1, RIN2, RBM47, LILRB3,
FCGR1A, KNTC1, TIPIN, FCGRT, LY86, FXYD6, H2AX, ALDH2, RAD54L, SUV39H2, TBXAS1, PIMREG, TOP2A, LMNB1, MAD2L1, MIS18A, GGH, FIRRM, DEPDC1, CEBPD, LILRA1, RACGAP1, CENPM, PGLYRP1, KCTD12,
MYOF, CDC7, MARCKS, ARHGAP11A, E2F7, RASSF4, CHEK1, GMNN, APOBEC3B, CSF2RA, TNFAIP2, UHRF1, KYNU, CDCA2, ASPM, SPC25, CFP, CENPF, FEN1, PTTG1, TLR4, S100A11, TMPO, CEBPA, PTAFR,
GASK1B, KIF4A, HPSE, FGR, NEIL3, FES, IL1RN, CDCA7, CCNE2, CDCA3

Module: cell cycle and transcription (M4.0)
